# LOVO

Organism: Homo sapiens
Source: Harmonizome dataset DepMap CRISPR Gene Dependency
Set type: cell line
Association: gene-cell line associations by sensitivity of cell line to gene knockdown
Measurement: relative cell proliferation

Genes (650):
MUC15, OR13J1, IL19, DLGAP3, PIN1, TCEAL3, WDR41, LRRCC1, NTS, HPRT1, KRTAP23-1, RRAGD, OR2G2, PDE1C, ANXA11, RUFY3, DPYD, ZP3, TCAF1, CLVS1, OR1C1, AKR1D1, KLHDC7A, GORAB, P2RY12,
TRMT1, MLIP, SERTM1, PALS2, MARCHF7, PTK2B, PGAM4, TMSB15A, SLITRK6, OR52W1, RASGRF2, GYPE, TMEM52B, MANSC4, SLC16A12, OR5P2, ZNF433, FBXO47, SCN3B, MXD1, INHBA, SERPINA1, ADGRE2, ANXA2R, FTSJ1,
OR9Q1, APOOL, RASSF4, KRTAP20-2, INKA1, SNAI3, RIPOR2, ZNF668, KRT28, ZFAND4, RS1, MSMB, OR1N2, PATL1, KCNT2, NPC1L1, FAM76A, KATNAL2, SKIC3, DSG2, PF4V1, SERINC3, SCGB3A2, LECT2, DNASE2,
ZNF449, ABHD12B, ANOS1, ZNF397, PIK3CB, MPPED2, SEBOX, GATA6, HBEGF, C11orf65, TSPAN11, SLC9A4, TIMP4, MT1F, CCDC150, GABRB2, MLLT3, LMTK3, CCT6B, MSL2, IL34, RPL22L1, ABHD12, TDRD12, FAM177A1,
HOXD10, SLC12A6, SNX5, CHRDL2, KCNU1, KLF9, MT3, SPARCL1, THBS4, GABRB1, METTL5, PTPRO, TF, OR8D1, RNF34, CHMP4C, PER3, OR52N5, ITGAM, NFATC4, THUMPD1, KCNQ2, LTF, OR2F2, PUS7,
RLIM, WRN, SLC26A7, CCDC181, LUM, ADAT1, SH3GL3, BSCL2, OR2B6, PTGIS, TMPRSS3, PIGC, ZNF560, LGI1, REG1A, G3BP2, SLC25A33, ARF5, DUS2, TSPAN2, TREML1, LACTB, KRTAP13-2, KSR1, AP1M2,
CCDC34, MYO3B, ZNF563, LIPC, DNAJC5B, CSPP1, IRAG1, FAM178B, TNFRSF10C, DRAM1, FAS, PALM3, SEPTIN12, PDCD2L, MKLN1, TRARG1, TSGA13, USP38, KIF5B, PARP9, SLC25A31, UPRT, LDLRAD4, ZNF699, FUNDC1,
TAFA2, NDN, HIP1, TAP1, OR2T10, GNAQ, ATOH1, KCND1, GPHA2, JMJD7, ZNF382, PKHD1L1, C1RL, RFXANK, PTCHD1, KCTD7, RNF214, GRIA4, CPA2, POU5F2, ARHGAP18, TMPRSS13, GSTK1, C11orf91, TMEM185B,
DHX29, CNTF, IL12RB1, TTLL7, CHMP4A, PHKA1, PSD4, PCNX2, P2RY1, ELL2, SERPINA7, CMTM6, NXT2, APOC4, SCD5, HCST, OTUD7A, DSG3, STAC2, KCNH4, TMEM37, PKHD1, SPOCD1, RNASE7, TFDP3,
OR6M1, KREMEN1, KRTAP10-1, ARHGAP31, STRADB, CCDC87, CARD19, C1orf74, COMMD8, SGPP2, SLC10A6, ROBO3, WFDC11, VSIG2, PRKCB, OR6Q1, MARCHF1, ZBTB8A, RIGI, SEZ6, PRDM14, CCT8L2, SEC14L5, MLYCD, PDXK,
KRT25, RNF167, DLK2, AP3S2, NME4, SOFU1, IFT81, BMAL2, FERMT3, ALKBH4, HNMT, ZKSCAN5, VSTM5, TERF2IP, STAT5A, TMC2, EHD2, CEP350, MEI1, TIAM1, CMTM5, ADAM23, TBC1D28, LARP6, TBC1D31,
PODXL2, GLRX, P2RY10, P2RY11, CTNNB1, CEP170, SLC1A2, XKR4, GOLGA4, RPS6KC1, DLX3, PLAC9, IGSF1, ZNF865, SACK1D, IGFL3, ANKRD23, PIGU, PGAP4, TMEM147, BORCS8, RASL11B, LAMA3, TAF11, SPATA25,
ARMC10, IFNE, IFFO1, FBXO9, ECPAS, OR4K13, OR52D1, OSGIN2, HS6ST3, FCRL3, KNG1, ZNF22, OR10K1, KDELR3, MBNL1, CLDN12, MEST, GTSE1, PI15, SOCS4, STMN2, MB, IGFL2, OR52E4, CH25H,
ZP1, LCN9, OR10G4, TMEM35B, NTRK3, LGALS1, JOSD1, LRCH1, BRI3, GRIN2A, UBXN4, RORB, NEU3, PF4, RBBP9, XKRX, SLC1A6, MMRN1, DALRD3, RAG1, MBOAT1, LRP1B, DAZAP1, ZCCHC10, DLK1,
SELENOW, OR10H4, RHBDD2, ARHGAP15, SPICE1, TMCC1, AREL1, HOXB5, PROK1, SLIT1, FCMR, HOXA13, OR2C3, STRA6, PRKX, TULP2, MPST, FBXW12, BCL7C, JMY, LIPN, DHRS7, PI4K2B, LGR5, COL27A1,
FBXO3, SCGB1D2, LEPR, UPK1B, ELAVL3, PRDM5, CLIP1, DNM1, HS3ST4, MAPK1IP1L, APOC2, TOMM7, CXCL2, AHCYL2, TMPRSS11A, C22orf23, ARL5C, TM6SF2, ZWILCH, TBC1D10C, STK26, GMCL1, HES3, AVEN, STBD1,
PCDHGA4, CTSC, DIS3L, KLK12, GRP, GAPT, XCR1, CFAP77, GZMK, OR10V1, GOT1L1, KRT33A, GUCA2A, GIP, PRKACA, UQCC3, HOXC4, LRTM1, COL11A2, SRPK2, OR1D5, TTC9C, OR2T2, NFKBIB, MAGOHB,
PREX2, FERD3L, ACOT6, ARHGAP27, PIN4, ZC3H12A, IL27, CASS4, GRPR, ARL13A, CLDND2, LARP7, PSPC1, CD274, TMEM17, EYA3, AQP10, SCARA3, RBM6, CKS2, SLC5A8, SLC2A6, TSEN15, STAU1, CDKL4,
SLC60A1, CASP14, LIN7A, UBR1, CYP19A1, CEP295, DYNLT3, HAGH, MAPKAP1, NINL, ALG10, NSD2, TIGIT, BACE1, HERC3, HSPB7, NUMB, ZMYM5, MOG, ZFHX4, ZC3H12B, MOCS2, PTCH2, CEP97, SORL1,
RAB5A, MSRB3, SERF2, IGLL5, MAK, ZNF112, HOXB9, ATG9A, NIPA2, CLDND1, UCP2, MS4A10, LTB4R, LIN28A, OR2M5, ANXA10, TRIM14, MYBPHL, CGRRF1, CUTA, HYDIN, XYLT1, VOPP1, SDF2, CDCA7,
RELN, HVCN1, COQ3, BNIP3, ZNF260, PRRG1, SEC14L3, SERINC1, MTX3, OR5AU1, CDH24, ST6GAL1, SIGLEC11, GLTPD2, PAIP2, GPR137C, PLCB1, BLOC1S2, ADD3, CLRN3, GALNT4, FAM229B, LRP4, GPR148, RBM3,
CS, NUMBL, TCIM, ANXA1, OR5B21, LETMD1, SLC16A1, NFE2L3, TNMD, RB1CC1, IGLL1, CHCHD7, TRMT10B, FN3K, CERKL, H3C7, OR1F1, CLN8, ACYP1, HEXIM2, RBL2, BRWD1, ASIC4, WRAP73, CDKN3,
EID2B, RIMKLB, SERINC4, FBXO42, SDR16C5, DISP1, CREB3, PTPRU, DYRK4, KRTAP4-3, ABHD3, PSAP, CRHR2, PYHIN1, SRSF4, ENSA, ST6GALNAC5, SLC38A10, DAP, GATC, CCDC43, EED, LIPK, SCRN3, ZNF665,
FRY, VN1R2, TMEM130, PHF10, PPL, SPZ1, SPATA31A1, RNF26, LYZ, HSP90AB1, RNF181, ZSWIM7, TP53I13, OR5H15, PMVK, SERPINB10, GREM1, ARHGAP11A, DPY19L1, GSX1, MAGT1, SPSB4, SEC24B, UCHL1, FZR1,
SIRT2, ANO2, TATDN3, CCDC146, FKBP1A, P3H4, LMAN2L, APAF1, H4C16, KRTAP13-3, DCDC1, H3C6, MBD3, PGLS, DYNLT4, LARP1, OR56A3, CXCL12, UQCC1, IL9R, SLC9A6, KRTAP26-1, KCNH8, GAS1, ARRDC2,
USP47, GPC2, PRADC1, ABCC10, PAX4, MAP1LC3A, DBI, ATP5MC1, PDIA6, BCKDHA, RASD2, STRIP2, PCMTD2, DORIP1, IL11RA, MAGEB10, GCFC2, FKBP2, TCF7L2, CIDEA, C1QL2, TYRO3, FOXN1, LTA, PODXL

Link: https://depmap.org/portal/cell_line/ACH-000950
